Organism: Homo sapiens
Source: DGIdb

Targets (6):
- SMAD3 (SMAD family member 3): DTC
- TARDBP (TAR DNA binding protein): DTC
- CXCL8 (C-X-C motif chemokine ligand 8): DTC
- ATXN2 (ataxin 2): DTC
- PAX8 (paired box 8): DTC
- IDH1 (isocitrate dehydrogenase (NADP(+)) 1): DTC

Compound: 1-O-ACETYLGEOPYXIN A
